Set: GOMF_METHYL_CPG_BINDING
Species: Mus musculus
Database: MSigDB 2026.2.Mm, GO molecular function
Description: methyl-CpG binding
Exact source: GO:0008327

Members (24):
Dnmt1, Zbtb21, Mbd1, Prmt1, Uhrf1, Hoxb13, Zbtb4, Lrwd1, Mecp2, Lhx4, Mbd3, Cdx2, Tet1, Mbd2, Prmt5, Zbtb33, Erh, Zbtb38, Cxxc4, Tet3, Chtop, Wdr77, Cxxc5, Cdx1
